Disease: craniosynostosis 7
Species: Homo sapiens
Database: Rat Genome Database disease ontology annotations
Description: A craniosynostosis characterized by skull deformity and the inability of the skull's growth to keep up with the developing brain that has material basis in a weakly penetrant heterozygous mutation in the SMAD6 gene on chromosome 15q22, typically with the risk allele of a common variant near the BMP2 gene on chromosome 20p12, resulting in potential intracranial pressure elevation.
Identifier: DOID:0060912
Synonyms: craniosynostosis 7, digenic; CRS7; CRS7, DIGENIC
Parent terms: is a digenic disease; is a craniosynostosis
Evidence codes: IAGP association of genotype and phenotype

Genes annotated directly (2):
- SMAD6 (SMAD family member 6): IAGP from ClinVar; IAGP from ClinVar PMID:17576681; IAGP from ClinVar PMID:21681813; 3 more | susceptibility, IAGP from OMIM
- BMP2 (bone morphogenetic protein 2): IAGP from ClinVar
